Organism: Sus scrofa
Source: Gene Ontology annotations
Aspect: cellular component
Evidence codes: IBA biological aspect of ancestor; IEA electronic annotation

Genes annotated directly (4):
- EME1 (essential meiotic structure-specific endonuclease 1): part of, IEA; IBA
- EME2 (essential meiotic structure-specific endonuclease subunit 2): part of, IEA; IBA
- SLX4 (SLX4 structure-specific endonuclease subunit): colocalizes with, IEA
- MUS81 (MUS81 structure-specific endonuclease subunit): part of, IBA; IEA

GO term: Holliday junction resolvase complex
An endodeoxyribonuclease complex that resolves the 4-way DNA intermediates of a Holliday junction into two separate duplex DNA molecules. Can be branch-migration associated.
Identifier: GO:0048476
Synonyms: resolvasome
Parent terms: is a endodeoxyribonuclease complex
